# hsa-miR-518e

Organism: Homo sapiens
Source: Harmonizome dataset TargetScan Predicted Conserved microRNA Targets
Set type: microRNA
Association: target gene-microRNA associations predicted using conserved miRNA seed sequences
Measurement: association by computational motif search

Genes (20):
CTXN1, NACC2, PTPRU, CPEB1, PRICKLE2, RAP1B, OTP, ZNF608, ZNF282, NSG2, HOXC5, CCNL2, SNN, ADO, SLIT1, SCRT2, SLC32A1, ZNF385A, RLIM, ONECUT2

Link: http://www.targetscan.org/cgi-bin/targetscan/vert_70/targetscan.cgi?mirg=hsa-miR-518e
